Organism: Homo sapiens
Source: Harmonizome dataset HMDB Metabolites of Enzymes
Set type: metabolite
Association: protein-metabolite associations by manual literature curation
Measurement: association by literature curation

Genes (34):
- LIPA (lipase A, lysosomal acid type)
- P4HB (prolyl 4-hydroxylase subunit beta)
- APOA4 (apolipoprotein A4)
- CD36 (CD36 molecule (CD36 blood group))
- PNLIPRP1 (pancreatic lipase related protein 1)
- SLC27A1 (solute carrier family 27 member 1)
- LIPC (lipase C, hepatic type)
- MOGAT2 (monoacylglycerol O-acyltransferase 2)
- LIPF (lipase F, gastric type)
- MTTP (microsomal triglyceride transfer protein)
- CETP (cholesteryl ester transfer protein)
- CPT2 (carnitine palmitoyltransferase 2)
- APOE (apolipoprotein E)
- PLB1 (phospholipase B1)
- DGAT2 (diacylglycerol O-acyltransferase 2)
- CEL (carboxyl ester lipase)
- PNLIP (pancreatic lipase)
- LPL (lipoprotein lipase)
- CPT1A (carnitine palmitoyltransferase 1A)
- PNPLA3 (patatin like domain 3, 1-acylglycerol-3-phosphate O-acyltransferase)
- LIPG (lipase G, endothelial type)
- PNPLA4 (patatin like domain 4, phospholipase and triacylglycerol lipase)
- MGLL (monoglyceride lipase)
- CES1 (carboxylesterase 1)
- APOA5 (apolipoprotein A5)
- PNLIPRP2 (pancreatic lipase related protein 2 (gene/pseudogene))
- LIPE (lipase E, hormone sensitive type)
- APOC3 (apolipoprotein C3)
- MOGAT1 (monoacylglycerol O-acyltransferase 1)
- APOB (apolipoprotein B)
- APOA1 (apolipoprotein A1)
- CPT1B (carnitine palmitoyltransferase 1B)
- DGAT1 (diacylglycerol O-acyltransferase 1)
- MOGAT3 (monoacylglycerol O-acyltransferase 3)

Gene set: TG(20:1(11Z)/14:0/20:3n6)
Link: http://www.hmdb.ca/metabolites/HMDB50307
